# preribosome, large subunit precursor

Organism: Saccharomyces cerevisiae S288C
Source: Gene Ontology annotations
Aspect: cellular component
Evidence codes: HDA high-throughput direct assay; IBA biological aspect of ancestor; IDA direct assay; IEA electronic annotation; IGI genetic interaction; IMP mutant phenotype; IPI physical interaction

A preribosomal complex consisting of 27SA, 27SB, and/or 7S pre-rRNA, 5S rRNA, ribosomal proteins including late-associating large subunit proteins, and associated proteins; a precursor of the eukaryotic cytoplasmic large ribosomal subunit.

Genes annotated directly (59):
- AFG2 (AAA family ATPase AFG2): part of, IDA PMID:17646390; IMP PMID:17646390; IMP (part of cytoplasm) PMID:23185031
- ARX1 (putative hydrolase): part of, IDA PMID:16648468
- BRX1 (ribosome biogenesis protein BRX1): part of, IDA PMID:11583614; HDA PMID:17443350
- BUD20 (Bud20p): part of, IDA PMID:23045392; IDA PMID:23212245
- CGR1 (Cgr1p): part of, HDA PMID:17443350
- CIC1 (Cic1p): part of, IDA PMID:11583614; HDA PMID:17443350
- DBP10 (ATP-dependent RNA helicase DBP10): part of, IPI with TIF6 PMID:16095611; IGI with NUG1 PMID:16803892; IPI with NUG1 PMID:16803892; IBA
- DBP3 (RNA-dependent ATPase DBP3): part of, IDA PMID:22083961
- DBP6 (putative ATP-dependent RNA helicase DBP6): part of, IDA PMID:15126390; IDA PMID:17145778
- DRS1 (putative ATP-dependent RNA helicase): part of, IDA PMID:11583614
- EBP2 (Ebp2p): part of, IDA PMID:11583614; HDA PMID:17443350; IBA
- ECM1 (Ecm1p): part of, IDA PMID:20348449
- ERB1 (ribosome biogenesis protein ERB1): part of, IDA PMID:11583614; HDA PMID:17443350; HDA PMID:23212245; IBA; 1 more
- HAS1 (ATP-dependent RNA helicase HAS1): part of, IDA PMID:11583614; HDA PMID:17443350; IBA
- LAS1 (rRNA-processing protein LAS1): part of, IPI with NSA1 PMID:23175604
- LOC1 (Loc1p): part of, IDA PMID:11583614; HDA PMID:17443350; HDA PMID:23212245; IDA PMID:27458021; 1 more
- MAK16 (ribosome biosynthesis protein MAK16): part of, IDA PMID:11583614; IBA
- MAK21 (RNA-binding ribosome biosynthesis protein MAK21): part of, IDA PMID:23209026
- MRT4 (ribosome assembly factor MRT4): part of, IDA PMID:11583614; HDA PMID:17443350; HDA PMID:23212245; IBA
- NIP7 (ribosome biosynthesis protein NIP7): part of, IDA PMID:11583614; HDA PMID:17443350; HDA PMID:23212245; IBA
- NOC2 (mRNA-binding ribosome synthesis protein NOC2): part of, IDA PMID:23209026
- NOG1 (putative GTPase NOG1): part of, IDA PMID:11583614; IDA PMID:16861225; HDA PMID:17443350; HDA PMID:23212245
- NOG2 (putative GTPase NOG2): part of, HDA PMID:17443350; IDA PMID:22735702; HDA PMID:23212245
- NOP15 (rRNA-binding ribosome biosynthesis protein NOP15): part of, IDA PMID:11583614; HDA PMID:17443350; HDA PMID:23212245
- NOP16 (Nop16p): part of, IDA PMID:11583614; HDA PMID:17443350
- NOP2 (rRNA (cytosine-C5-)-methyltransferase NOP2): part of, HDA PMID:17443350; IDA PMID:22735702
- NOP7 (mRNA-binding ribosome synthesis protein NOP7): part of, IDA PMID:11583614; IEA
- NSA1 (ribosome biosynthesis protein NSA1): part of, IDA PMID:11583614; HDA PMID:17443350; HDA PMID:23212245; IBA
- NSA2 (rRNA-processing protein NSA2): part of, IDA PMID:11583614; IDA PMID:16861225; HDA PMID:17443350; IBA
- NUG1 (RNA-binding GTPase NUG1): part of, IGI with DBP10 PMID:16803892; IGI with NOC3 PMID:16803892; IGI with NOC2 PMID:16803892
- PUF6 (Puf6p): is active in, IDA PMID:27458021
- REH1 (Reh1p): part of, IBA
- REI1 (Rei1p): part of, IDA PMID:16648468; IBA
- RIX7 (putative AAA family ATPase RIX7): part of, IDA PMID:18559667
- RLP24 (ATPase-activating ribosome biosynthesis protein): part of, IDA PMID:11583614; HDA PMID:17443350; IMP PMID:23185031; HDA PMID:23212245
- RLP7 (Rlp7p): part of, IDA PMID:11583614; HDA PMID:17443350
- RPF1 (rRNA-binding ribosome biosynthesis protein RPF1): part of, IDA PMID:11583614; HDA PMID:17443350; IBA
- RPF2 (rRNA-binding ribosome biosynthesis protein RPF2): part of, HDA PMID:17443350
- RPL17A (60S ribosomal protein uL22 RPL17A): part of, IDA PMID:23268442; IEA
- RPL17B (60S ribosomal protein uL22 RPL17B): part of, IDA PMID:23268442; IEA
- RPL25 (60S ribosomal protein uL23 RPL25): part of, IDA PMID:23268442
- RPL27B (60S ribosomal protein eL27 RPL27B): part of, IDA PMID:23212245
- RPL34A (60S ribosomal protein eL34 RPL34A): part of, IDA PMID:23874617
- RPL35A (60S ribosomal protein uL29 RPL35A): part of, IDA PMID:20392820; IEA
- RPL35B (60S ribosomal protein uL29 RPL35B): part of, IDA PMID:20392820; IEA
- RPL37A (60S ribosomal protein eL37 RPL37A): part of, IDA PMID:23268442; IEA
- RPL37B (60S ribosomal protein eL37 RPL37B): part of, IDA PMID:23268442; IEA
- RRP1 (Rrp1p): part of, IDA PMID:11583614; HDA PMID:17443350
- RRP15 (rRNA-processing protein RRP15): part of, IDA PMID:15769876
- RRS1 (ribosome biogenesis protein RRS1): part of, HDA PMID:17443350; IDA PMID:17938242; IBA
- RSA3 (Rsa3p): part of, IDA PMID:15126390; IBA
- SPB1 (27S pre-rRNA (guanosine2922-2'-O)-methyltransferase): part of, IDA PMID:11583614; IBA; IEA
- SPB4 (ATP-dependent RNA helicase SPB4): part of, IDA PMID:22735702
- SQS1 (Sqs1p): part of, IDA PMID:19927118
- SSF1 (rRNA-binding ribosome biosynthesis protein): part of, IDA PMID:11864607; IBA
- SSF2 (rRNA-binding ribosome biosynthesis protein): part of, IBA
- TIF6 (translation initiation factor 6): part of, IDA PMID:11583614; IDA PMID:16188229; HDA PMID:17443350; HDA PMID:23212245
- YBL028C (ribosome biogenesis protein): part of, HDA PMID:17443350
- YTM1 (Ytm1p): part of, IDA PMID:11583614; HDA PMID:17443350; IBA; IEA

Further genes annotated to more specific terms (1):
- NOC3 (Noc3p)

Identifier: GO:0030687
Parent terms: is a preribosome
Child terms with annotated genes: Noc1p-Noc2p complex (2); Noc2p-Noc3p complex (2)
